# Golgi membrane

Organism: Homo sapiens
Source: miEAA, miRPathDB GO Cellular component mature

microRNAs (8):
hsa-miR-130b-3p, hsa-miR-142-3p, hsa-miR-30a-5p, hsa-miR-152-3p, hsa-miR-148a-3p, hsa-miR-6850-3p, hsa-miR-124-3p, hsa-miR-1-3p
